Gene set: central gray substance of midbrain, left
Species: Homo sapiens
Database: Harmonizome dataset Allen Brain Atlas Adult Human Brain Tissue Gene Expression Profiles
Set type: tissue
Association: gene-tissue associations by differential expression of gene across tissues
Measurement: gene expression by microarray

High expression (505):
ZNF853, SRD5A2, TSPYL4, C2orf72, ITGB3, TNC, SCARA3, MINAR2, SLC14A1, CCDC163, SNTA1, AHCYL1, TRIL, GLIS3, DNAI4, CBX1, TRIM66, BBOX1, SERPINE2, GPR75, RASL12, NDRG2, GJB6, ID4, ADCYAP1R1,
CFAP126, SLC7A10, MICALL2, ZNF485, LINC01120, RARRES2, FRMD3, SDC4, ERBB2, DLEC1, ADGRG2, GRAMD1C, ASIC1, FAM167A, MIR99AHG, FIBIN, ASRGL1, DRD5, TTC29, DRC11, HPSE2, GJA1, EGFR, PFN4, PHYHD1,
FGF2, GATA3, EFEMP1, RIBC1, PAWR, ALDH5A1, CBX5, ENKUR, MGC24103, GRAMD2B, PLSCR4, FZD1, POU3F2, S1PR1, TCEAL2, TDRG1, MORN5, CREBRF, H1-1, MT1F, CEACAM4, USP24, NOS1, C10orf105, STAT5A,
GLUD2, LOC100129034, NEK6, DRC2, NAP1L3, LUZP2, GASK1A, KRABD4, PMS2P1, PRDM5, ATP13A4, POU4F1, TRPS1, RFX4, CRABP1, GLUD1, FADS1, PRRX1, MYF6, NOTCH2, SHISA3, CST5, FAM9B, PYGO2, BCAR3,
ST6GALNAC2, YAP1, RPE65, FADS2, SLC10A1, EZR, ANTXR1, ITGB4, SMO, ANKRD42, CGNL1, SLC6A11, ZNF483, WDR49, PSD2, PTGDR, NT5E, KLF12, PRDX6, CCDC8, COA5, CCDC170, PTPMT1, SPX, TUBB8,
SLC22A3, KCNK17, AGT, PABPC1L2B, SLC30A10, C4A, DYNLRB2, UBE2Q2P1, CHPT1, ATP1B2, TMA7, TOGARAM2, SCARNA17, SNTB1, EDNRB, RASSF9, FZD2, LOC729973, BAALC, MT1E, ENHO, TST, DNAAF19, EN1, FER,
AMOT, PMP2, SENP8, CASK, LRRC46, PHF1, FHIP2B, PCDH18, SAFB2, LRRC9, SORD, DSCAM, PBXIP1, LINC00310, PITPNC1, RNF180, LHX9, EBF3, POGLUT3, CCDC125, CYP4F12, MCC, SULT1C4, CCDC178, ING5,
FAM161B, VEGFB, SERPINI2, H3C10, CD83, IRX5, MIPOL1, MOGAT1, DDX6, KIF4A, LOC90246, SUMF2, APLNR, DBI, PLCE1, TAC1, ENTREP1, ATE1, SLC18B1, SCN7A, NEK11, PPP1R42, KCNIP1, COX6B2, DTNA,
ODAD4, VSTM2B, LOC390705, SMG6, SLC2A10, GFAP, SPANXA2-OT1, AEBP1, ZNF280B, PLSCR5, ANKFN1, ACSS3, FAR2P1, CTSH, RIMBP3, ITGB8, PCDH15, FAM193B, KIAA1549, ARHGEF26, FANK1, SUGCT, MT1G, PAICS, DNAH12,
SLC22A6, SPMIP5, FTO, TMPRSS3, RGS22, BTNL8, F2RL2, ZFHX4, TIMP3, SLC27A5, ZNF208, STK32B, RAB13, TGFBR3, NME9, FAM216B, FOXJ1, RND2, CFAP300, SNX31, RFX2, OTX1, HACD3, CSMD3, MINDY4,
IFT20, GOLGA8EP, HVCN1, DRC3, LPIN1, PAMR1, RPL23AP53, SOX9-AS1, ANKRD35, LINC01249, CITED4, ARHGAP42, MT1L, NAV2, S100A13, LIX1, NAALAD2, PDE7B, ALDH18A1, MT1A, TMEM114, PLIN1, DCLK2, LOC728392, CHRFAM7A,
TRIM15, MALL, SPARC, MAPK4, TLE6, RBM6, GASK1B, SSBP2, IQUB, NKIRAS1, PLCD1, FABP1, GRIP2, DCDC1, MTARC1, VANGL2, STARD7, LINC00261, ACP6, TPH2, PEBP4, LGALS7B, SHOX2, GLTPD2, DCAKD,
GMPR, HMGN5, GOLIM4, PPP2R3B, DOCK7, SAXO6, WBP1L, H3C7, TRIM8, TCEAL3, LRRC34, CRPPA, NAT16, LOC100131294, ZNF512, AQP4, KMT2A, CD81, WEE1, VWC2L, COL11A1, TMEM231, APPL2, WDR27, CFAP70,
SLC25A33, RBM22, GDPD2, TFF3, SLC22A17, KCNH6, GHR, SRGAP1, PCDH17, TSPAN3, AK8, PALLD, UBXN10, MASP1, RHOC, TTPA, STK33, TCF7L2, CIRBP-AS1, NPHP1, EFHB, DENND2A, MXRA8, RAB31, TMED8,
UGGT1, ANKRD20A8P, H3C2, ZEB1, SPON1, ZNF735, ACSBG1, FIP1L1, MRAS, LCA5L, H3C4, PLPP3, SHLD2, BMPR1B, TMT1A, H2AC20, NCR2, CAPS, AMIGO2, LRP1, SHOX, PHKA1, ANKRD55, PMS2P2, TOX2,
CFAP210, SOX21, GATA2, ACACB, MN1, ZBTB43, GLRA2, MT1M, CFAP47, CYP4Z2P, DNAH14, GNAS, SLC2A4RG, SRP72, CGB1, TPH1, ITPRIPL2, ZNF280A, PPIL1, ATXN3L, UNC119B, ITPR2, PFKFB3, DIPK1C, PRKD3,
ZNF518B, FAM169A, ADAM20, FAM181B, DUSP18, INCA1, ANTXR2, ANKRD20A9P, EGFL6, SLC6A4, MDFIC, WDR75, TP53BP2, PIK3AP1, RND3, LFNG, MGST1, LYPD6, DNAJA4, SOX14, OS9, NAP1L5, DNAH7, HTATSF1, PARD3B,
TAB2, SPAG8, CDC37L1, N4BP2, TNS3, NEBL, UBXN2A, CYP4F11, NPL, FHL1, TTLL10, STPG2, SMARCA2, FOLR1, FNBP1L, ABAT, AHNAK, IFT54, STAT5B, DIRC1, ITGA7, GALR2, TMED10P1, CHRDL2, CACHD1,
RSPH1, GNA12, SGSM1, ZMYND10, TOR1AIP1, OR52E8, WDR35, KCNN3, EPCIP, PGRMC2, WWC1, ZFHX4-AS1, RALYL, PEG3, ZHX2, MAB21L2, MYBPC1, ALK, MAOB, MYOM1, FAM117B, ZNF646, MYOZ3, TMEM196, HYDIN,
ITPKB, HNMT, RSPH4A, PCGF5, TEKT2, ZNF311, SCGB1D1, IFT88, ZNF790, CST3, PLEKHO2, KLHL1, CFAP206, MGAT4C, CFAP43, PDPN, AK3, ACKR3, SLC51B, GALNT3, SYT6, SDC2, ARHGEF6, P4HA1, SOX9,
DGKK, SCRN1, LAMA1, TRIM6, NPNT

Low expression (255):
ECT2, SLC35E3, PPP1CA, YIPF3, FAM50A, USPL1, PSMF1, SUCLG1, MTDH, RAD50, NDUFA7, TIAL1, TRAF2, DNAJC16, USO1, ARFGEF3, LOC100289143, ERCC1, DNA2, TSPAN17, RECK, GNPAT, A1BG, CCDC22, POLRMT,
FAM53B, C6orf120, MAP2K2, NPLOC4, CTSA, LPL, NFS1, TCTA, RFC4, PGLS, NELFCD, ATRIP, VPS37C, HAUS7, DCAF11, PARP6, DNAJB12, GSK3A, RARS2, ITGB1BP1, RMP64, GTF3A, KIFBP, YIPF2, AOPEP,
ABHD17AP3, DCTN1, LANCL1, PICK1, AIMP2, ZNF207, RRP9, TIMM17B, EIF2B2, SPATS2, ALDH8A1, ASXL1, METTL22, NOP10, SEC22B, RC3H2, NUP214, MRPS18B, CUTA, MBTPS2, BBS10, LOC100287015, ARV1, APEX1, ELAVL3,
FBXO28, WRNIP1, ABCC10, NDUFA9, EIF1AD, DPH2, ARHGEF3, NOL4L, DCTN2, STK39, TUBB4A, GNL2, MRPS18A, SELENOI, ABCF1, PMM2, EIF4E2, RNF5, ASB9, GPN2, APBB3, SNX8, SLX9P1, BICD2, PPP3CC,
TBCB, AP1AR, SLC30A4, MRPS22, QTGAL, LINC00294, TBC1D23, GET4, SUPT4H1, CSE1L, ERAL1, LOC283683, UBE2Z, LRRC66, DDX39A, ERICH1, LRRC57, SMPDL3A, CHMP2A, TNFSF13B, TK1, HMOX2, LOC407835, TMEM161A, MBNL2,
SLC33A1, CNOT10, ISL1, HAX1, MAP7D1, BAK1, BRF2, ANK3, UQCR10, EPG5, GPR180, AARS2, UBE2D2, RAB3D, TAMM41, SEC23B, G2E3, UBE2A, DHX8, MED18, RPS6KB1, CREG1, FASTKD4, ECHS1, BZW2,
EMC8, SNRPCP2, EME1, TRIR, USP15, ZNF281, RAPGEF5, ETV5, PROSER1, GTF3C5, DNPEP, ABHD17AP4, AKR1A1, POTEKP, NHEJ1, COQ8A, PEX7, KDM4B, COPB1, ZNF410, POLG, ANP32A, ALG14, GTPBP8, DMTF1,
CIDECP1, CENPU, PIGG, CEP57L1, SCAMP3, ELMO1, IER3IP1, ERCC6L2, CACNA1F, FNIP2, P2RX4, R3HCC1, KLF13, ATAD3A, NAA10, FLAD1, MCEE, DUSP23, U2AF1L4, CORO7, IPO13, ZBTB7A, ASPHD1, CDCA8, HPS1,
PSMC6, LRRN4CL, C8G, KITLG, PPP6C, WHR1, PIGV, ZSCAN31, ZNF526, ALDH16A1, NAA11, PRKCD, ADRM1, VIPAS39, DCK, ICMT, MIS18A, RNF5P1, CLCN4, FAM209B, PDHB, DHX35, LOC644172, BIRC5, SLC17A5,
COX7A2, MTX1, YJU2, FHIP2A, ELOC, TRIM46, UBE3B, SURF2, FAM89B, RNF31, ENOPH1, ANAPC5, PGAP6, UXT, MED27, ANGPTL1, RAD54L, ARHGEF2, KCNK6, NCLN, GGCX, NKIRAS2, RASGRP1, ABHD6, PNPLA7,
IDH3G, TPRN, TIMM29, PGAP3, BTRC
